Organism: Mus musculus (genes given as human orthologs)
Source: Harmonizome dataset Allen Brain Atlas Adult Mouse Brain Tissue Gene Expression Profiles
Set type: tissue
Association: gene-tissue associations by differential expression of gene across tissues
Measurement: gene expression by in situ hybridization

High expression (252):
KNTC1, BTBD16, TUBD1, INSC, SUPV3L1, PTPN11, DDX4, OTOP3, PPIE, HSF2BP, CAVIN4, SLFNL1, IL10, ABCG8, IRF6, PRC1, GPT2, RNASEH2B, EPHA2, ABCC8, CLDND2, STAG3, RCCD1, MAP3K14, METTL15,
TTN, LBR, LRRCC1, PHEX, ZBTB6, TSHB, BATF3, NUDT13, RTP1, GBP6, DPY19L2, SNAPC2, PEMT, ATP2C1, DUOX1, NELL1, TRPM1, TMEM45B, CAPRIN2, TSGA13, ZNF726, TRIP13, SLC46A3, ARL9, OR52I2,
RIBC1, DMRT1, DUSP12, MEX3C, MDH1, NSMCE2, CIB1, ERP27, BPIFB3, HES3, ZNF580, UPF3B, OR52B4, AMTN, OR2B11, STX5, FZD5, GNRHR, SP1, APOA1, SERTAD3, TDP2, DNAH8, ACTL9, TBC1D22A,
PRSS57, ARL5B, TINF2, SARS2, ACTRT3, CDH7, AIRIM, EPHA1, TTPA, TNKS, TRNT1, SLCO4C1, OR1I1, TNC, CLEC10A, AGXT2, B3GAT3, CHSY1, ST3GAL6, C16orf96, LHFPL2, TAS2R10, CLEC14A, ADAMTS13, TUBB2A,
SHROOM4, ZNF502, PPARA, LIPI, KIRREL1, TPX2, GRP, GPR33, RWDD4, BACE2, GFRA4, C8G, FEN1, SMARCD2, PTGER3, SPINK1, CHFR, SHD, LARP7, CTPS1, CDC25C, TMEM258, MEIOB, C2CD4A, CCDC110,
SEMA3F, TIPARP, SUSD5, RNF111, PRAP1, LOC730159, RNF220, MRGBP, PSTPIP1, SLC34A3, POPDC2, CLCF1, SNAPC5, AHR, ACBD7, ZNF423, LYG2, CDCA3, KIZ, SEMA5B, NRIP2, SLC7A13, UXT, KANSL1L, SMAD7,
WNT5B, SNX29, IKZF4, RBMS3, MARCHF11, ATR, SPATS1, H2AJ, FBXL17, CHST3, MBOAT1, SLC22A25, GSTCD, PDCD1LG2, MIEF2, CEND1, TDP1, KRTAP13-2, TRIM59, LYPD6B, GTSF1, FAM89A, IL1RAP, SPACA7, UNC45B,
TCF7L2, DDX59, TSTD1, OR51D1, LCP2, PTOV1, NXPH1, GRIN2D, UPK1A, NEUROG1, CFAP20DC, LRRD1, PTH2R, NFKBIB, NCAPG2, EPHA8, OTX1, C16orf46, KLRB1, SLC29A1, AMBP, RGL2, MINPP1, TEKTL1, RFX6,
ANG, OXNAD1, PREPL, APOC4, CCBE1, RGS6, SPINDOC, GABRB2, ADGRF5, DDX31, PRORP, ACOT13, NOXRED1, FFAR3, HAS1, BUB1B, PLEKHA8, PSD4, RC3H1, OR4C45, FOXH1, CLMB, SLFN12L, PCDHA1, GDPD1,
RNASE10, POC1B, SLCO1B3, CDH24, LOXL3, ZSCAN21, RHBDL2, F2RL2, PPARGC1A, ZSWIM5, TMEM263, CACHD1, NCAPD3, BRI3BP, NOTO, SPATA3, OR4K5, GABRA4, FMO2, POU4F3, TXK, ZCCHC7, OLFM4, LLGL1, UNKL,
MED12L, DIPK1C

Low expression (197):
ADH1C, SPTB, TMEM107, CIMAP1C, SENP1, TMEM69, GPRC6A, CYP2C8, BTG3, SLC35D1, SNTA1, CCNB2, CEP152, ORC5, CTDSPL, TTR, CRIPTO, ZSWIM3, IL16, ACER1, TOR1A, SLC15A3, FOXO1, PRLHR, MYO1E,
LCLAT1, TRMT9B, FABP6, PEX11G, IGFBP1, CEBPE, CNTF, OR5J2, PLPPR1, ESR2, SLC44A3, MIOX, ACCS, FEZF1, MYH3, MGAM, TLR8, ZDHHC18, GUCY2D, ASTE1, PCDH8, CCT6B, GP6, C11orf86, PLA2G2D,
RNF139, MMP11, CLDN6, FGF6, PRSS22, TNFRSF11B, RSPO2, SUSD3, KBTBD12, EIF4ENIF1, C12orf42, SARDH, KLF11, TAS2R7, ROR1, TMEM190, CST9L, CYP24A1, NRAS, BPIFB2, SLC51A, SLC16A7, ATF1, SLC24A4, PRKAA2,
HEATR3, GBP4, ZDHHC13, SMAD6, PADI1, DPYD, ATP10B, ZFAND5, TNIP3, CLHC1, CELA2A, ALPK2, FDXACB1, DDAH2, EHD2, ZNF496, SH3TC1, IRX4, STAG1, TRIM38, NEUROG2, OAS2, TAF6L, NNMT, B3GNT7,
CENPN, TSPAN31, OCA2, WFDC9, RPA3, ZNF518A, PLA2G2C, ZBP1, CEP192, SDCBP2, TBL1X, VNN1, SPAG16, TIGD4, STAT4, PLSCR4, DAPL1, TMEM117, LAT2, LVRN, ACSS3, TST, BCL2A1, OAS3, QPCT,
STK4, CDH26, MGMT, RAB23, KRT84, DNASE2, SDF2L1, ZNF354A, FBXW9, PTBP3, SIM1, PCDHGA3, OCSTAMP, CISD3, UMODL1, LARP1, ARMH1, C1orf56, HYKK, SCARF2, HTR3A, EPGN, ATF3, CHLSN, SLC25A31,
CFAP418, NXN, DNASE1L1, SP110, BIRC5, CDC42BPG, FOXR1, AOX1, SCAMP4, ADRA2C, SLC39A12, TRPV2, FKBP11, YIPF7, DPP3, TEX22, CEP89, SGO1, CSTF2T, AQR, SHPK, PALMD, MLIP, SMAD3, EPHX1,
SEH1L, SPATA13, RAB4B, H2BC10, GPAM, KIF12, TMEM185B, IL7, NUAK1, ZNF474, DNAH9, PSMD12, ZNF446, POLL, PDIA3, ADRA2A, AGR3, LIF, LIPH, AKR1C3, SLC2A10, TAF4B

Gene set: anterior pretectal nucleus, ventral core part
